Organism: Gallus gallus
Source: Gene Ontology annotations
Aspect: cellular component
Evidence codes: IBA biological aspect of ancestor; IEA electronic annotation; ISS sequence or structural similarity

Genes annotated directly (5):
- CDK2AP2 (cyclin dependent kinase 2 associated protein 2): part of, IEA
- HDAC2 (histone deacetylase 2): part of, IBA; IEA; ISS
- LOC107050721 (chromodomain-helicase-DNA-binding protein 3-like): part of, IBA
- RBBP4 (RB binding protein 4, chromatin remodeling factor): part of, IBA; IEA; ISS
- RBBP7 (RB binding protein 7, chromatin remodeling factor): part of, ISS; IEA

Genes annotated directly: part of, IBA; IEA (8):
CHD4, CHD5, GATAD2A, HDAC1, MBD3, MTA1, MTA2, MTA3

GO term: NuRD complex
An approximately 2 MDa multi-subunit complex that exhibits ATP-dependent chromatin remodeling activity in addition to histone deacetylase (HDAC) activity, and has been shown to establish transcriptional repression of a number of target genes in vertebrates, invertebrates and fungi. Amongst its subunits, the NuRD complex contains histone deacetylases, histone binding proteins and Mi-2-like proteins.
Identifier: GO:0016581
Synonyms: NRD complex; nucleosome remodeling and histone deacetylation complex
Parent terms: is a histone deacetylase complex; is a transcription regulator complex; is a CHD-type complex
